Stat5a (signal transducer and activator of transcription 5A) (part 5 of 7)
Mus musculus, UniBind robust binding sites

Method: ChIP-seq peaks with a well-placed motif match, within 1000 bases of a transcription start site; from most of the collection's experiments

Genes with a site, most supported first, continued:
ENSMUSG00000099125 Psmd12 Axin2 Ttyh2 Rab37 Mrpl58 Slc16a5 Mrps7 Mif4gd Tsen54 Caskin2 Ube2o Engase Cbx2 Gaa Tepsin Ndufaf8 Reno1 Bahcc1 ENSMUSG00000086929 P4hb Arhgdia ENSMUSG00000102881 Mafg ENSMUSG00000053613
Pfn4 Fam228b Atad2b ENSMUSG00000112694 Ddx1 Lratd1 ENSMUSG00000113930 ENSMUSG00000113093 Adi1 Trappc12 Pxdn Gm25408 Gm29542 Gm29541 Hbp1 ENSMUSG00000089043 Mbip Slc25a21 ENSMUSG00000113233 Klhdc1 Sos2 F730035M05Rik ENSMUSG00000113900 Arid4a Pcnx4
Esr2 Fut8 ENSMUSG00000112150 Gphn Gm48226 Mir3067 Papln Acot2 Dnal1 Fam161b Coq6 Entpd5 D030025P21Rik Ylpm1 Pgf Gm47863 Erg28 Angel1 Irf2bpl Sel1l Gm40893 Foxn3 Gm48296 Lgmn Lyset
Moap1 Gm24334 4930465M20Rik Evl ENSMUSG00000113361 Dync1h1 Gm35558 Rcor1 Gm48632 Coa8 Bag5 Zfyve21 Xrcc3 Inf2 Adss1 Cdca7l Asb13 Net1 Akr1c14 ENSMUSG00000088609 Chrm3 Trgv2 Trgj4 Elmo1 Zkscan3
Zscan26 Nkapl ENSMUSG00000105238 H1f5 H2bc22 H2ac22 ENSMUSG00000106281 Gm11292 Btn2a2 H4c8 Gm11335 Gm11338 H2bc3 Gpld1 Mrs2 Uqcrfs1 Gm15908 Pxdc1 Cdyl Gm26395 ENSMUSG00000114732 Rreb1 Txndc5 ENSMUSG00000114491 ENSMUSG00000114585
Tbc1d7 Gm33195 Gm47523 ENSMUSG00000114681 Fam120a Spin1 ENSMUSG00000113399 Auh Prelid1 B4galt7 ENSMUSG00000098328 Idnk Gm48295 Gm47359 A530065N20Rik Gm47584 Ctsl Zfp369 Gm19095 Gm48302 Gm29540 Thbs4 Cmya5 F2r Gm807
ENSMUSG00000114282 Mccc2 Cwc27 Srek1ip1 Gm15287 ENSMUSG00000114536 Cspg4b Paip1 1700074H08Rik Hmgcs1 Gm3127 Gm3594 Thoc7 ENSMUSG00000114586 Gm48163 Rpl15 Nkiras1 Dnajc9 Pofut4 Vcl Gm26660 Zmiz1 Gm47920 Mir3075 Il17rd
Gm35164 Itih1 Eaf1 Mettl6 Ercc6 Wdfy4 ENSMUSG00000115523 Frmpd2 Gm49024 Gpr15lg Prxl2a Mat1a ENSMUSG00000115790 ENSMUSG00000115376 Gm48935 ENSMUSG00000115312 Gm49038 Or6s1 Arhgef40 Zfp219 Trav16n Cdh24 Gm17606 Pck2 Gm16973
2410022M11Rik Ift88 Il17d Lats2 Ska3 Mrpl57 Micu2 ENSMUSG00000097303 Trim13 Gm5802 ENSMUSG00000114571 Sox7 Extl3 Gm41177 Fzd3 Trim35 1700001G11Rik ENSMUSG00000058745 Bmp1 Reep4 Xpo7 ENSMUSG00000115085 Med4 Lrrc63 1700108F19Rik
Naa16 Gm34643 4930432J09Rik Gm36107 Clybl Gm54621 Prkaa1 Lifr Wdr70 Dnajc21 Amacr Gm48996 Fbxl7 Laptm4b Gm34150 ENSMUSG00000115249 ENSMUSG00000096567 ENSMUSG00000115525 Gm24751 Gm7566 Dscc1 Fam91a1 ENSMUSG00000115062 Trib1 Gm2682
Zfat Ptk2 Gm49066 ENSMUSG00000099958 Gpr20 Zfp41 Mafa Scrib Parp10 Zftraf1 Ppp1r16a Zfp251 Zfp7 Gm49490 ENSMUSG00000116287 Eif3l Micall1 Cby1 Josd1 Sgsm3 Gm17597 Tob2 Cyp2d11 ENSMUSG00000098677 Gm17206
Pnpla3 Mir6392 Gramd4 Brd1 ENSMUSG00000093394 Arsa Abcd2 ENSMUSG00000097643 Slc38a2 Ddn Kmt2d ENSMUSG00000095635 Atf1 Csrnp2 Dazap2 ENSMUSG00000097093 I730030J21Rik Acvrl1 Krt86 Atp5mc2 Pam16 Vasn Alg1 Nubp1 Snn
Dnm1l Fgd4 Ranbp1 Trmt2a Tango2 Comt Txnrd2 Ephb3 Gm31583 Mir28a Ccdc50 9030404E10Rik Hes1 ENSMUSG00000101888 Tmem44 Ppp1r2 Dlg1 Ncbp2 Ncbp2as2 Pigx Cep19 Tfrc Osbpl11 Gm15829 Fam162a
Mix23 Polq Arhgap31 Boc Gm15638 Cd96 Cip2a Dzip3 Cmss1 Hemk2 Ltn1 Gm49704 Scaf4 Mrap Gart Get1 Igsf5 Gm49948 A630089N07Rik Dynlt1b Ezr Gm49898 Dact2 Gm34510 Fam120b
Prdm9 Gm5232 Zfp943 Zfp942 Zfp994 ENSMUSG00000117488 Amdhd2 Abca17 Rnps1 D330041H03Rik Eci1 Dnase1l2 Traf7 Rab26os Cramp1 Ift140 1700022N22Rik Gm17382 Syngap1 Zbtb9 Gm50253 Itpr3 Lemd2 Spdef Gm49874
Fance Gm49839 Fkbp5 Rab44 Tuba-rs1 Gm50244 Abcg1 U2af1 ENSMUSG00000084600 Rasal3 Zfp871 ENSMUSG00000091968 Adamts10 Hnrnpm Rab11b ENSMUSG00000090952 BC051537 Ppt2 Nelfe Skic2 Sapcd1 Ddah2 Mpig6b Ly6g6d Vars2
Tubb5 Atat1 H2-T10 ENSMUSG00000092277 Tnfrsf21 Enpp5 Hsp90ab1 Mrpl14 Tmem63b Ttbk1 Srf Mrpl2 Gnmt Mocs1 Mpnd Mydgf A230051N06Rik Nrtn Alkbh7 Tnfsf9 Gm11110 C3 Gm46575 Fer Rab31
ENSMUSG00000117229 Rab12 Gm41611 ENSMUSG00000117315 Smchd1 E330032C10Rik Cdc42ep3 Hnrnpll Gm23125 Gm19696 ENSMUSG00000096415 Socs5 Gm50024 ENSMUSG00000063087 Fzd8 Ccny Cetn1 Kctd1 Zscan30 ENSMUSG00000095437 Proc Map3k2 ENSMUSG00000117730 Apc Gm10548
Nme5 Gm22200 C330008A17Rik Cystm1 Hbegf Sra1 Arhgap26 Yipf5 Gm50125 AC163347.1 Rbm22 Camk2a Gm50338 Gm50119 Psmg2 Seh1l Gm26910 ENSMUSG00000117889 Ska1 2900057B20Rik Epg5 4931439C15Rik Setbp1 Gm30889 Rttn
Mir6359 Mrpl21 Ighmbp2 Acy3 Tmem134 Ankrd13d Cd248 ENSMUSG00000098803 Pacs1 Fosl1 Efemp2 Rnaseh2c Ltbp3 ENSMUSG00000043488 Capn1 Arl2 Ccdc88b Macrod1 Naa40 Spindoc ENSMUSG00000099923 Fads1 Cd6 Ccdc86 Ms4a6b
ENSMUSG00000100529 Stx3 Dtx4 Rfk Carnmt1 Cemip2 Gm50130 Apba1 Uhrf2 Gldc Papss2 ENSMUSG00000117990 Gm47735 ENSMUSG00000087783 Ppp1r3c A330032B11Rik Exoc6 Pik3ap1 Zdhhc16 Exosc1 BC037704 Erlin1 4930414N06Rik Oga Gbf1
4833438C02Rik Pdcd11 Atp5mk Slk Smc3 Gm50402 Gucy2g ENSMUSG00000091378 ENSMUSG00000095530 ENSMUSG00000105118 Nmt2 Sephs1 Gm13216 Celf2 Itih2 Trdmt1 Hacd1 Commd3 Spopl Nsmf ENSMUSG00000092845 C8g Fbxw5 Ubac1 Notch1
Surf4 Stkld1 Brd3os Wdr5 Odf2 Sh3glb2 Cstad 9330198N18Rik Ntmt1 ENSMUSG00000050592 Uck1 Niban2 Gm13523 Lrsam1 Rpl12 Hspa5 Gsn Glt6d2 Or5c1 ENSMUSG00000082931 Zeb2 Gm13470 Stam2 Arl6ip6 Prpf40a
ENSMUSG00000054181 Csrnp3 Gm13739 Pdk1 Sp3 Lnpk ENSMUSG00000087205 Nfe2l2 E030042O20Rik Itga4 Itprid2 Ssrp1 Ckap5 Gm13771 Pex16 Gm13802 ENSMUSG00000082328 Cd59a ENSMUSG00000074981 Lin7c Spred1 Bahd1 Gchfr Rtf1 Rpap1
Mapkbp1 Tmem62 Trp53bp1 Eif3j1 ENSMUSG00000104603 Gatm Usp50 Gm14212 Ttl ENSMUSG00000087151 AI847159 Slc20a1 Gm14052 Pcna ENSMUSG00000087377 Mcm8 Trmt6 Gm14104 ENSMUSG00000085709 Flrt3 ENSMUSG00000086384 Gm5535 ENSMUSG00000092758 Cst7 Csnk2a1
Ttll9 Nol4l Cbfa2t2 E2f1 Pxmp4 Ahcy ENSMUSG00000109877 Gss ENSMUSG00000085010 Phf20 ENSMUSG00000074629 Gm25129 Ralgapb Elmo2 Ocstamp Gm11465 ENSMUSG00000083661 A530013C23Rik ENSMUSG00000087684 Ripor3 Gm14236 Gm14237 Pfdn4 Rtf2 LOC118568483
Gm20490 Vapb Npepl1 Slco4a1 Gmeb2 Zgpat Arfrp1 Slc2a4rg-ps Samd10 Pcmtd2 Zc2hc1a Hey1 ENSMUSG00000104092 Ythdf3 Pde7a ENSMUSG00000096211 Gm43672 ENSMUSG00000103293 Mir3092 Fndc3b Gm15462 Sec62 ENSMUSG00000097786 Gpr160 Ndufb5
Mrpl47 Acad9 Gm12564 Gm42752 Gm43821 ENSMUSG00000103843 D3Ertd751e Sclt1 Cog6 Rfxap Gm42841 Commd2 ENSMUSG00000105003 1700007F19Rik ENSMUSG00000104586 Aadac Pdgfc Fga Gm38313 Pear1 Mef2d Mir1905 Syt11 Rusc1 Pklr
Chrnb2 Dennd4b Ilf2 S100a6 Celf3 ENSMUSG00000084846 Mir7014 Otud7b Fcgr1 Gm42938 ENSMUSG00000105659 ENSMUSG00000104835 Dennd2d AI504432 Gstm4 Gpsm2 Eeig2 Slc25a54 ENSMUSG00000105638 Pla2g12a Casp6 Ppa2 Bdh2 Manba Gm42822
H2az1 ENSMUSG00000105676 0610031O16Rik Tspan5 4930519L02Rik ENSMUSG00000105619 Ssx2ip Gm43572 Zzz3 Gm43400 Ankrd13c Lrrc40 Gm43362 ENSMUSG00000088790 Rad54b Decr1 Osgin2 Rmdn1 Usp45 Mms22l Map3k7 ENSMUSG00000082367 Smu1 Kif24 Nudt2
Fam219a Dnai1 Fancg Stoml2 Ccin ENSMUSG00000086205 Shb Ncbp1 Tstd2 ENSMUSG00000082242 Nans Trim14 4930522O17Rik Rad23b Klf4 Elp1 Abitram Pakap Zfp37 Whrn Cdk5rap2 Jun ENSMUSG00000081553 Fyb2 Lrp8os3
Spata6 Cyp4a10 ENSMUSG00000028700 Hpdl Eif2b3 Eri3 Slc6a9 Tie1 P3h1 Ppih Ccdc30 Edn2 ENSMUSG00000086153 Ndufs5 Gm12915 Gnl2 Lsm10 Zmym1 Tmem35b ENSMUSG00000084011 Dcdc2b Kpna6 Gm12971 Snora73a Snhg3
Dnajc8 Ppp1r8 Wdtc1 Gpn2 Zdhhc18 Zfp593 Aunip Pnrc2 Eloa Id3 Sh2d5 Ddost Otud3 Gm13074 Zbtb17 Fblim1 Plekhm2 Fhad1os1 Pramel15 Fbxo44 Pex14 Pgd ENSMUSG00000070572 Dnajc11 Tnfrsf25
Gm13645 Tprg1l Prxl2b AW011738 Fzd1 Cdk14 Dbf4 Slc25a40 ENSMUSG00000114430 Gm9758 ENSMUSG00000088359 Nup42 Slc4a2 Mir671 ENSMUSG00000087258 Gm43808 Mrpl33 Prr14l Depdc5 Ywhah Slc5a1 Gm43851 Fam53a ENSMUSG00000097271 Mxd4
Rnf4 Tmem128 Wdr1 Bod1l ENSMUSG00000093029 Gm43552 Smim14 ENSMUSG00000107195 Apbb2 Commd8 Gm42569 ENSMUSG00000106735 Fip1l1 Gm28865 Tmem165 Adgrl3 Stap1 Gm20121 Prr27 Epgn Cdkl2 ENSMUSG00000060183 Gm2673 Anxa3 Gm43147
Bmp2k Gm9484 Gm8041 ENSMUSG00000088742 Abraxas1 Gm43514 ENSMUSG00000106586 Spp1 Gm42793 Gbp8 ENSMUSG00000090030 Gm16007 Fgfrl1 Gm18594 A430073D23Rik Gm35315 Ep400 Gm15559 Ulk1 2900026A02Rik Lhfpl7 Coro1c Foxn4 Mmab Mvk
Fam222a Oasl2 Oasl1 Gm13822 Acads Unc119b 4930401G09Rik Gm13832 Rplp0 Prkab1 Hspb8 Gm43122 Fbxo21 ENSMUSG00000088085 Spring1 Rnft2 Plbd2 Slc8b1 Rasal1 Naa25 Acad12 Gm43571 Ift81 Gm43411 Il31
Hip1r Vps37b Gm10382 Dhx37 Gm42979 Mmp17 Gusb Crcp Tpst1 Gm43481 Gm42885 Gm43372 Dnajc30 Baz1b Cux1 Trim56 ENSMUSG00000090873 Cops6 Zfp157 ENSMUSG00000087248 Snx8 Gm43557 Daglb Ccz1 ENSMUSG00000093856
Usp12 ENSMUSG00000087647 Katnal1 Gm15409 Alox5ap Fry N4bp2l1 ENSMUSG00000106734 Asb4 Slc25a13 Phf14 Cav2 Cav1 Gm29591 Tspan12 Gm30270 Cadps2 Cpa4 Agbl3 Dennd11 Moxd2 Trbv17 Trbv19 Gimap9 Gimap3
Ccdc126 Gm18765 ENSMUSG00000108236 Hoxaas2 Itprid1 Avl9 Gm25726 Fam13a Smarcad1 Gm44174 ENSMUSG00000108496 Mrpl35 Vamp5 Gm26640 Dnah6 Gm44202 Gm17034 Tlx2 Gm43954 Alms1 Arhgap25 Gm44198 Copg1 H1f10 Gm5577
ENSMUSG00000106591 Rab7 Rpn1 Plxna1 Nr2c2 Adamts9 Arl6ip5 Gm20705 Rybp Setd5 Brk1 Tatdn2 Gm44053 Depp1 Zfp239 Bms1 Zfp9 Dcp1b Atp6v1e1 Aicda Gm16556 C3ar1 C1rb Phb2 Emg1
Mir200c Gm15884 Lag3 Tnfrsf1a Gm16186 Gm44000 Clec12a Klrc3 Gm44182 Gm44448 ENSMUSG00000107728 Cdkn1b Apold1 Gm22881 Gm10400 Recql Golt1b Irag2 ENSMUSG00000087204 Tm7sf3 Sbk3 Zfp418 Zik1 Zfp110 Cabp5
Bbc3 Sae1 Ccdc61 Opa3 Vasp Ppp1r13l Ppp1r37 Clasrp Gm44659 Zfp114 Atp1a3 ENSMUSG00000108579 Hnrnpul1 Itpkc Gm20479 ENSMUSG00000108592 Zfp14 Zfp82 Capns1 Prodh2 Hspb6 Haus5 Gm21982 Hamp Gm10640
Rhpn2 Nudt19 ENSMUSG00000108332 Plekhf1 Cldnd2 Klk8 Emc10 Garin5a Med25 Ap2a1 Slc6a21 Grin2d Saa2 Gm45474 Mrgprx3-ps Gm45282 Tjp1 Cers3 Ttc23 Slco3a1 Klhl25 Aen Zfp710 Idh2 Unc45a
Hddc3 Platr32 Gm44996 Omp ENSMUSG00000109559 ENSMUSG00000108985 Chrdl2 Gm34821 Arhgef17 Stim1 Trim34a ENSMUSG00000052749 Btbd10 Gm45614 Pik3c2a ENSMUSG00000108461 Smg1 4930583K01Rik Plk1 ENSMUSG00000086942 Tnrc6a Xpo6 Coro1a Mvp ENSMUSG00000108760
Fbrs Stx4a Kat8 Plekha1 ENSMUSG00000086108 Ppp2r2d Mapk1ip1 Or6b13 Pgghg Tmem80 Deaf1 Gm10575 Tollip Dusp8 ENSMUSG00000109958 Ifitm10 Kcnq1ot1 ENSMUSG00000108977 Pex11g Zfp358 Camsap3 Trappc5 Ctxn1 Ccl25 Elavl1
B930025P03Rik Atp11a Gm15353 Mir9768 Lamp1 Champ1 Coprs Cln8 BB014433 2610005L07Rik Ckap2 ENSMUSG00000109953 Purg Saraf Gm45469 Fgf20 Mir7666 Vps37a Slc7a2 Fat1 ENSMUSG00000110409 E030037K01Rik Aga Hpgd ENSMUSG00000109899
ENSMUSG00000110419 Sh3rf1 Cbr4 Palld Ddx60 Gm45418 ENSMUSG00000110252 Sh2d4a Atp6v1b2 Slc18a1 Zfp964 ENSMUSG00000079033 Klhl26 Mir7240 Jak3 ENSMUSG00000084610 Gm18924 Gm45735 Tpm4 Calr3 1700030K09Rik Smim7 Smad1 Gm45449 ENSMUSG00000074228
Lyl1 Gadd45gip1 ENSMUSG00000003812 Brd7 Ccl17 Kifc3 Zfp319 Setd6 Tk2 Cklf Zdhhc1 Slc12a4 Hp ENSMUSG00000088428 Hsbp1 6430548M08Rik ENSMUSG00000097702 Mvd Rnf166 Ctu2 Aprt Cdk10 Vps9d1 Drc4 Gm32856
Mir101c Cfap300 Cep126 Maml2 Cep57 Izumo1r Zfp558 Mbd3l1 Dnmt1 Mir1900 Fdx2 Gm49373 Pde4a Atg4d AB124611 Kank2 Dock6 Elof1 Zfp872 Zfp599 Gm39307 Matcap2 Rp9 Vps26b Ncapd3
Gm48901 Ntm Snx19 ENSMUSG00000111109 St14 Gm38346 ENSMUSG00000099025 ENSMUSG00000066771 Ei24 Mir125b-1 Gm28119 Tbcel Oaf Nectin1 Tmem25 Gm48702 Ube4a Sidt2 ENSMUSG00000063543 Ankk1 Bco2 Sik2 ENSMUSG00000099213 Ireb2 Psma4
AY074887 Pstpip1 ENSMUSG00000097111 Ptpn9 ENSMUSG00000074284 Stra6 Pml Gramd2a Kif23 ENSMUSG00000094201 2300009A05Rik Gm16759 Dis3l Snx1 Gm10646 Ice2 Tex9 Rab27a Gsta4 Cgas Hmgn3 Gm29054 Bckdhb Gm36278 4930554C24Rik
Gm22830 Prss35 9330159M07Rik Gm26611 Gm28164 Esyt3 Dbr1 ENSMUSG00000111258 Ppp2r3a Srprb Rpl29 Tex264 Rbm15b Hemk1 Tusc2 Naa80 Inka1 ENSMUSG00000088955 ENSMUSG00000025646 Scap Dclk3 ENSMUSG00000089718 Gm24044 Vipr1 Ccr5
ENSMUSG00000110834 Shroom4 Gm14703 Mir1198 Gm6787 Usp9x Cask Slc9a7 Il13ra1 Xiap Mospd1 Ints6l ENSMUSG00000081896 Vma21 Pnck Tafazzin Dnase1l1 G6pdx Dkc1 Pcyt1b Zfx Efnb1 Gm22472 Gm19200 Jpx
ENSMUSG00000099189 Ftx Uprt Pgk1 Taf9b Cysltr1 P2ry10 Tent5d Sh3bgrl Apool Armcx1 Gprasp1 BC065397 Slc25a53 ENSMUSG00000083053 Cldn2 Nxt2 Itih6 Fam120c Rragb ENSMUSG00000052157 Phka2 Rbbp7 Gm1720 Msl3
Hccs Gm15246 Gm37329 Atp6v1h Pcmtd1 Ube2w Efhc1 Gm28822 Lman2l Gm16151 Gm37309 ENSMUSG00000102676 ENSMUSG00000099576 Akap19 Gm18800 Ankrd44 Gm37382 ENSMUSG00000099719 ENSMUSG00000103822 ENSMUSG00000103215 ENSMUSG00000083355 Snora41 Gm26457 ENSMUSG00000105060 Gm28845
Gm37181 Kansl1l Gm29114 Fn1 Apol7d ENSMUSG00000094050 Cyp27a1 Mir375 ENSMUSG00000099204 ENSMUSG00000090486 ENSMUSG00000104497 Gm9747 ENSMUSG00000104423 Mir8096 Scarna6 Gm5832 Gm15375 Ugt1a7c Glrp1 Klhl30 Gm28382 Bok Serpinb8 Ralb ENSMUSG00000101386
C4bp Mapkapk2 Ikbke Fam72a Nuak2 F730311O21Rik Dstyk Etnk2 Atp2b4 ENSMUSG00000101955 Kdm5b Ptpn7 Nav1 Gm37552 ENSMUSG00000097448 Cfhr1 Cfhr2 Cdc73 Rgs1 Rgs18 Ptgs2 Ptgs2os Ptgs2os2 ENSMUSG00000096851 Colgalt2
Lamc1 Gm46246 Gm29529 Gm28512 BC034090 Acbd6 Abl2 Tor3a Sell Gm7626 ENSMUSG00000088246 Gm37524 Gm6345 Gm10522 Mpz Sdhc Nr1i3 Apoa2 Usp21 Crp Ifi207 Ifi204 Gm15423 Zbtb18 ENSMUSG00000103636
Gm37033 Ephx1 Wdr26 Ccdc121rt1 Capn2 Disp1 Gm38332 Mtarc1 Eprs1 ENSMUSG00000097261 Gm2061 Gm37134 Gm37929 Gm38245 Rps6kc1 Gm37432 1700034H15Rik Gm10516 Gm37055 Gm37942 Gm37887 Ulbp1 Ginm1 B430219N15Rik Gm30906
ENSMUSG00000112146 Shprh Fuca2 Gm40604 Arfgef3 Gm32926 Il20ra ENSMUSG00000110967 Gm5420 E030030I06Rik Vnn3 Taar1 Stx7 Enpp1 Smlr1 Gm29571 Ptprk Gm18903 Gm48215 Sult3a2 Nt5dc1 ENSMUSG00000046463 Slc60a2c Gtf3c6 Fig4
Ak9 Gm48671 Bend3 Mtres1 Crybg1 Atg5 Gm47389 Gm47379 Dcbld1 Rps19-ps10 Nepn Man1a Gm16998 Serinc1 Duxf3 Pla2g12b Micu1 Cdh23 Fam241b Hnrnph3 Pbld2 Dnajc12 ENSMUSG00000112793 Slc16a9 Cisd1
Adora2a Lrrc75b Ddt Gstt3 Gm20441 Gm5134 2610028H24Rik Col18a1 Krtap10-29 Cfap410 Dnmt3l Mir6907 ENSMUSG00000099247 Or1i2 Plpp2 Bsg Prss57 Ptbp1 E130317F20Rik Gm26602 Gamt Mex3d Mbd3 ENSMUSG00000104429 Atp8b3
Dot1l Mir1191b S1pr4 Gm47697 Tle5 Zfp938 Gm4924 Chst11 Appl2 ENSMUSG00000111478 Gm25657 Gm47366 Gm47365 Gm48463 Utp20 Nr1h4 Anks1b Nedd1 Ccdc38 ENSMUSG00000087798 Nr2c1 ENSMUSG00000089146 ENSMUSG00000112439 Gm48884 ENSMUSG00000112246
Nap1l1 Thap2 Zfc3h1 Ptprr Kcnmb4 Kcnmb4os2 1700030O20Rik 4930579P08Rik ENSMUSG00000096357 Slc35e3 ENSMUSG00000112458 Saxo6 Ifng Gm49751 Msrb3 ENSMUSG00000086522 Kics2 Gm48875 Gm36208 Tafa2 Gm47840 Cdk4 Gm23664 Mbd6 ENSMUSG00000092593
Gm48815 Rdh16f1 Apon Pik3ip1 Gm12592 Smtn Sec14l4 Gm11955 Rnf215 Gm22471 Ube2d-ps Gck Zmiz2 H2az2 Pkd1l1 Hus1 Fignl1 Gm12030 Vps54 Tmem17 Gm12053 ENSMUSG00000092626 Usp34 Sanbr Bcl11a
Acyp2 ENSMUSG00000087474 Snrnp25 Rpsa-ps4 Mir103-1 Rars1 Gm12148 Adra1b Gm12162 Lsm11 Trim7 Gm16170 Mapk9 Zfp2 Leap2 Gm12212 Lyrm7 Gpx3 Ccdc69 Fat2 Gm24582 ENSMUSG00000087347 Arf1 Or2w25 Med9
Med9os Rasd1 Srebf1 Gm12273 Zswim7 Ttc19 Cenpv ENSMUSG00000085762 Zfp287 Trim16 ENSMUSG00000086677 ENSMUSG00000081455 Ctc1 Gm12309 ENSMUSG00000083485 Mpdu1 Mir1934 Nlgn2 Acap1 Acadvl Bcl6b Alox12e 4930544D05Rik Zfp3 Nlrp1a
Gm23226 Pimreg P2rx1 P2rx5 Sgsm2 Srr Smg6 Gm12336 Serpinf2 Abhd15 Traf4 Vtn D11Bhm181e Ksr1 Evi2b ENSMUSG00000084969 Cdk5r1 ENSMUSG00000081828 Slfn8 Chct1 ENSMUSG00000088091 Trim37 Gm11491 ENSMUSG00000099291 ENSMUSG00000104856
Dynll2 Hlf Rsad1 Gm11540 Spop Abi3 ENSMUSG00000075589 Hoxb3os Srcin1 Epop Gm11614 Lasp1 Cacnb1 Cdc6 Top2a Krt222 Krt13 Krt19 Krt14 P3h4 Mir7116 Cavin1 Naglu Ramp2 ENSMUSG00000076227
ENSMUSG00000082478 Vat1 Tmem106a Mpp2 Slc25a39 Gm11627 ENSMUSG00000099681 Tanc2 Limd2 ENSMUSG00000075480 Ern1 Milr1 1810010H24Rik Pitpnc1 ENSMUSG00000086078 Apoh Gna13 Gm11696 Abca6 Abca5 Gm11674 ENSMUSG00000087259 Gm11693 Dnai2 Mir3968
Gga3 Rhbdf2 Gm11745 Gm11729 Gm11734 ENSMUSG00000054418 6030468B19Rik Tmem235 Gm11738 ENSMUSG00000085548 Baiap2 Gm11767 ENSMUSG00000085501 Faap100 Hgs Arl16 Slc25a10 Gcgr ENSMUSG00000084983 Alyref Anapc11 Rac3 Cbr2 Ogfod3 Hexd
Narf Tbcd Dtnb Gm48633 Rhob 5033421B08Rik Laptm4a Gm48791 Gm38407 Mycn Gm4804 Slc66a3 Klf11 Cmpk2 Rnaseh1 Eipr1 Slc26a4 Bcap29 5430401H09Rik Gm24922 ENSMUSG00000092931 Snx13 ENSMUSG00000113792 Bzw2 Ankmy2
Lsmem1 Gm17056 Immp2l Gm47371 Dnajb9 Mir5627 Gm10465 Cfl2 ENSMUSG00000113209 Aldoart2 Pax9 Rpl21-ps3 Gm24233 Fkbp3 Gm6316 Gm3086 ENSMUSG00000113302 Gm47290 Gm48866 Gm47689 Sgpp1 Zbtb1 Zbtb25 Sptb Zfp36l1
Gm47766 Gm30025 1700052I22Rik Med6 Sipa1l1 Gm48242 Rnf113a2 Gm47207 Kcnk13 Ttc7b Gm48586 Dglucy Atxn3 Mir1936 Cox8c Serpina10 Serpina3k Serpina3m Glrx5 ENSMUSG00000088789 ENSMUSG00000113722 Gm2800 ENSMUSG00000079359 Gm17111 ENSMUSG00000098618
Gm48248 Ppp1r13b Mir3073a Mir3073b Tmem179 Clba1 Cdca4 Btbd6 9230104M06Rik Ighv12-1 ENSMUSG00000094787 Ighv1-67 ENSMUSG00000065685 ENSMUSG00000096694 Esyt2 Calml3 ENSMUSG00000110055 Akr1c19 Gm9973 Pitrm1 Gm30239 Gm18878 Gm47884 Rala ENSMUSG00000113528
Mir1983 Prss16 Abt1 H4c6 Hfe H3c1 H1f1 Slc17a2 ENSMUSG00000082558 Ripor2 Gmnn D130043K22Rik Aldh5a1 ENSMUSG00000086448 Dcdc2a 2610307P16Rik 4930519D14Rik Mylk4 Bphl Gm47065 Tubb2b Ssr1 ENSMUSG00000114525 Gm47348 Ofcc1
Gm47061 Gm47067 Mir5124a ENSMUSG00000114662 ENSMUSG00000114247 ENSMUSG00000085759 Adtrp Gm47683 A330076C08Rik Fam8a1 Nhlrc1 4930471G24Rik ENSMUSG00000095214 Ptpdc1 Gm22806 Sptlc1 Gm2762 Cltb Uimc1 Fgfr4 Nsd1 Mxd3 Slc34a1 Mir6945 Fam193b
1700066J03Rik Ubqln1 Gkap1 Gm35333 Gm3325 Fbp1 Gm47583 Gm47585 Gm47418 Zfp367 Gm47513 Habp4 Cdc14b Med10 Rpl9-ps4 Slc6a18 Trip13 Brd9 Exoc3 ENSMUSG00000086743 Gm48639 Nr2f1os Acot12 4833422C13Rik Zfyve16
Dmgdh Bhmt2 AW495222 Zbed3 F2rl2 Fam169a Hexb ENSMUSG00000114425 Lncenc1 Tmem171 ENSMUSG00000114689 ENSMUSG00000089488 ENSMUSG00000097828 Bdp1 Marveld2 Ccdc125 ENSMUSG00000114422 Kif2a ENSMUSG00000098836 ENSMUSG00000099323 Rab3c Setd9-ps Gm15326 ENSMUSG00000088814 4921509O07Rik
Snx18 Itga2 Tmem267 3110070M22Rik Nim1k ENSMUSG00000114369 Tcstv4 Gm26570 ENSMUSG00000091894 ENSMUSG00000079383 Gm17158 Atxn7 Gm48859 Thrb Ube2e1 ENSMUSG00000084942 Cfap70 Synpo2l ENSMUSG00000088456 Gm23502 Rps24 ENSMUSG00000114922 Appl1 ENSMUSG00000114503 Mir6947
Mustn1 Itih4 Itih3 Bap1 Phf7 Gm23946 Gm49201 Glud1 Shld2 Fam25a Mbl1 ENSMUSG00000089901 Styx Ddhd1 Mir5131 Cnih1 ENSMUSG00000115100 Samd4 Fbxo34 Gm49310 Tlr11 Ttc5 Klhl33 Gm49086 Gm26328
Trav7-1 Trav15-2-dv6-2 Trdd1 Traj16 Mmp14 ENSMUSG00000096030 4931414P19Rik Slc7a8 Fitm1 Psme1 Cbln3 Khnyn Gm8983 Gm8971 Gm49361 Sgcg ENSMUSG00000099039 Gm37820 Ints6 Ctsb Ephx2 Chrna2 Mir6950 Chmp7 Sorbs3
Gm49417 Fndc3a Gm49295 Rb1 Sucla2 Cpb2 Tdrd3 Gm49220 ENSMUSG00000115821 ENSMUSG00000092664 Gm49231 Ghr ENSMUSG00000087221 C6 ENSMUSG00000114998 Gm38282 Gm37743 Ugt3a2 ENSMUSG00000115441 1810049J17Rik Sdc2 Cpq Osr2 Pabpc1 Gm49262
Gm22353 Lrp12 Gm18531 ENSMUSG00000060530 4930548G14Rik Mal2 Ccn3 Gm49257 Gm24041 Tmem65 A1bg ENSMUSG00000098308 ENSMUSG00000115752 Gm27153 Dnaaf11 Phf20l1 Gm28976 Them6 Ly6g2 Pycr3 Ccdc166 Smpd5 Cyc1 Gpt Lrrc14
Recql4 Gm49527 Rpl8 Zfp647 1110038F14Rik Apol10c-ps Eif3d Pvalb Ncf4 ENSMUSG00000115854 Lgals2 Ankrd54 Sox10 Csnk1e Sun2 Dnal4 Mief1 Tnrc6b Gm31462 L3mbtl2 Gm49502 Cyp2d34 Gm49431 Cyp2d41-ps ENSMUSG00000098695
Bik Phf21b Siral2 Zbed4 Tymp Lrrk2 Zcrb1 Pphln1 ENSMUSG00000116237 Gm38144 Slc38a4 Slc48a1 Vdr Wnt10b Gm49442 C1ql4 Fmnl3 Racgap1 Cers5 Gm49475 Slc11a2 Letmd1 ENSMUSG00000097827 1110013H19Rik Map3k12
Nckap1l ENSMUSG00000095834 Nlrc3 Trap1 Glis2 4930562C15Rik Nudt16l1 Gm16861 Ciita Tnp2 Prm1 Gm11172 ENSMUSG00000076258 Ercc4 Mir193b Ntan1 ENSMUSG00000099314 Gm15868 Ppm1f Gm49595 Ypel1 Rimbp3 Tmem191 Dgcr8 Gnb1l
Rtl10 Septin5 Gm49601 B3gnt5 A930003A15Rik ENSMUSG00000099233 Gm49598 Klhl6 Yeats2 Alg3 Eef1akmt4 Eef1ece2 Thpo Chrd ENSMUSG00000116922 Kng2 ENSMUSG00000116996 Kng1 ENSMUSG00000088862 Gmnc Cpn2 ENSMUSG00000116570 Gm46560 Pigz Gm49731
Bex6 ENSMUSG00000116714 Fyttd1 Muc13 Cstdc4 Gm49662 Ildr1 Hcls1 Cd80 Gm36939 Gm9968 Drd3 Sidt1 Cd200r1 Phldb2 Bbx Gm32624 Krtap19-9b Urb1 Eva1c Mrps6 Slc5a3 Gm49711 Gm49722 Gm49961
Chaf1b Cldn14 ENSMUSG00000116947 Kcnj15 Ets2 Brwd1 ENSMUSG00000117289 Bace2 Gm4829 Tiam2 Zdhhc14 3300005D01Rik Dynlt1a Plg Airn Phf10 Zfp677 Zfp820 Zfp995 Zfp947 Casp16 Gm7912 Tnfrsf12a Flywch1 Gm16275
Rab26 ENSMUSG00000117423 Tbl3 Hs3st6 Meiob Lmf1 Haghl Rhot2 Pgap6 Neurl1b ENSMUSG00000118107 Kifc5b Rps10 ENSMUSG00000087387 Gm49804 Pacsin1 Bltp3a Brpf3 Gm49864 Trp53cor1 ENSMUSG00000067575 Gm18271 Ppil1 Gm50068 Gm50017
Gm15318 Pknox1 ENSMUSG00000093323 Cbs Gm49999 Myo1f ENSMUSG00000092602 Ndufa7 Rps28 Kifc1 B3galt4 Hsd17b8 H2-Ob Gm20460 1110038B12Rik Gm25744 Clic1 Ly6g6e D17H6S53E Gm20522 Lst1 ENSMUSG00000079505 H2-Q6 Nrm Ppp1r18
ENSMUSG00000087443 H2-T23 ENSMUSG00000092374 ENSMUSG00000118642 Enpp4 Tmem151b Gm16172 Dnph1 Tbcc Gm21981 Treml4 Gm49893 Plcl2 Ebi3 Mir7b Mllt1 A930002H24Rik Dreh Ralbp1 ENSMUSG00000117335 Ddx11 Gm9320 Ehd3 Gm49880 Gm31235
Memo1 ENSMUSG00000091549 Haao ENSMUSG00000117431 Plekhh2 Prkce ENSMUSG00000117486 Gm20939 Gm6225 Cul2 Bambi Gm50065 Gm50081 Gm7523 Colec12 Ttc39c Dsc2 ENSMUSG00000117627 Galnt1 Lims2 Bin1 ENSMUSG00000097413 Epb41l4a Pkd2l2 Dnajc18
Cxxc5 Pfdn1 Ndufa2 Ik 3222401L13Rik Diaph1 Rnf14 ENSMUSG00000099111 ENSMUSG00000099157 ENSMUSG00000118117 Kcnn2 ENSMUSG00000118074 Atg12 Commd10 ENSMUSG00000117588 ENSMUSG00000086600 Snx2 Gm19466 Arsi Slc26a2 ENSMUSG00000114210 Gm50368 Gm15958 Tubb6 Prelid3a
Spire1 Cep76 ENSMUSG00000088144 Lipg Smad2 Hdhd2 Pard6g ENSMUSG00000117717 Gm50292 Gm26012 Mbp ENSMUSG00000117888 Gm52988 Socs6 Gm48696 Rad9a Gm30082 ENSMUSG00000093346 Kdm2a Rhod Top6bl Ccs Ccdc87 Ctsf Cst6
Kat5 ENSMUSG00000098543 ENSMUSG00000098974 ENSMUSG00000098986 Gm50198 Rasgrp2 Rtn3 Slc22a26 Gm24452 Wdr74 Bscl2 ENSMUSG00000114220 Scgb1a1 Gm50321 Vwce Pepf Vps37c A430093F15Rik Ms4a15 AW112010 Ms4a7 Ms4a4a Gm5511 Gm47242 ENSMUSG00000086213
Gm4952 Glyat Keg1 Gm50277 D030056L22Rik C730002L08Rik Smc5 ENSMUSG00000096249 Fxn Pabir1 Dock8 Ak3 Rcl1 Insl6 Pdcd1lg2 A1cf Rnls Lipm ENSMUSG00000098670 Ifit3b Ifit1 Ifit1bl2 Mir107 Pank1 Gm25611
ENSMUSG00000114235 Btaf1 Marchf5 Hhex ENSMUSG00000089397 1700122C19Rik Myof Ffar4 Noc3l Hells Cyp2c39 Cyp2c70 Pdlim1 Zfp518a Mir8092 Lcor Gm46644 Hoga1 Slc25a28 Cpn1 Cyp2c23 Scd4 Gm50337 Sec31b Sema4g
Hps6 Wbp1l Cyp17a1 Gm6967 Cnnm2 Mir8090 1700001K23Rik Gm16298 Acsl5 Gm22271 Mir5623 Shtn1 Gm50440 ENSMUSG00000110210 Suv39h2 Sec61a2 ENSMUSG00000085818 Proser2 ENSMUSG00000087485 ENSMUSG00000103570 Prkcq ENSMUSG00000102196 Gm37730 Cacnb2 Bmi1
4930426L09Rik Pip4k2a 4930447M23Rik Il1rn Tmem210 Abca2 Ajm1 Bmyc Dnlz ENSMUSG00000086779 Egfl7 Slc2a6 ENSMUSG00000087196 Pierce1 Gbgt1 Gfi1b Tsc1 Ntng2 6530402F18Rik Mir133c Nup188 Dolk Gm16323 Ncs1 Qrfp
Swi5 Bbln Pip5kl1 ENSMUSG00000075405 Eng Tor2a ENSMUSG00000085397 Slc2a8 Garnl3 Angptl2 Ralgps1 Mvb12b ENSMUSG00000083533 AI182371 Strbp Zeb2os Gm13481 Mmadhc Gm13483 ENSMUSG00000089609 Gm13522 Arl5a A430018G15Rik Acvr1 Upp2
Gm13590 Gm52953 Stk39 ENSMUSG00000109667 Cers6 Gm37159 Abcb11 Dhrs9 Gm13633 Itga6 6430710C18Rik Sp3os Hoxd3 ENSMUSG00000052371 Mtx2 Pde11a Fkbp7 Zfp385b Gm37004 Zswim2 Btbd18 Serping1 Or9m1b ENSMUSG00000085471 Celf1
Slc39a13 Cstpp1 F2 ENSMUSG00000087018 Mir7222 Prr5l ENSMUSG00000083306 Trim44 Cd44 Fbxo3 4931422A03Rik A930018P22Rik Gm13885 Them7 Kif18a Ccdc34 Or4f58 Lpcat4 Emc7 G630016G05Rik ENSMUSG00000086328 Gm13982 Oip5os1 ENSMUSG00000105465 Tgm5
Ell3 Serf2 Gm22953 Slc30a4 Atp8b4 Slc27a2 Astl Mal Mtln Bcl2l11 Ptpra Adissp Prnp Prn Slc23a2 AU019990 Plcb1 Cfap61 Cstdc2 Defb29 ENSMUSG00000084935 Tspyl3 Pofut1 Bpifb5 Zfp341
ENSMUSG00000097602 Rpl5-ps2 Itch Trp53inp2 Cep250 6430550D23Rik Norad Tgm2 Actr5 Mafb Plcg1 Lpin3 Gm16751 Serinc3 0610039K10Rik Ccn5 Sdc4 Ctsa Zfp334 Ncoa3 Gm11464 Sulf2 Gm25878 Pard6b Gm16796
Gm14637 ENSMUSG00000087382 Prelid3b Psma7 Ss18l1 Mtg2 Cables2 Lime1 Tcea2 Zfhx4 C030034L19Rik Pag1 Fabp5 ENSMUSG00000102834 Impa1 Lrrcc1 Mir7007 Zmat3 Gnb4 Ccdc39 ENSMUSG00000106584 Zfp267 Spry1 Gm42922 ENSMUSG00000105359
Gm42786 Pgrmc2 Gm37209 Mgst2 Gm37261 Ufm1 ENSMUSG00000069011 Spart Gm43098 Tsc22d2 Igsf10 Gm38186 P2ry1 ENSMUSG00000102564 Arhgef26 Gm16162 Gm26850 Gmps Lekr1 Rarres1 Mfsd1 Ppm1l Bche Fnip2 4930589L23Rik
Fgg Fgb Tlr2 Mir466k Gm37855 Iqgap3 Gm3764 Paqr6 ENSMUSG00000078684 Tpm3 Gm24185 Chtop S100a5 ENSMUSG00000105819 Mrpl9 Oaz3 ENSMUSG00000084058 Psmb4 Tnfaip8l2 Cers2 ENSMUSG00000093424 Mrps21 C920021L13Rik Ca14 Anp32e
